Phospholipase A2 inhibitory protein (PA2IP)
Therapeutic Target Database, successful target

Gene: ANXA1
Synonyms: p35; Lipocortin I; LPC1; Chromobindin-9; Calpactin-2; Calpactin II; Annexin-1; Annexin I; Annexin A1; ANX1
Function: Plays important roles in the innate immune response as effector of glucocorticoid-mediated responses and regulator of the inflammatory process. Has anti-inflammatory activity. Plays a role in glucocorticoid-mediated down-regulation of the early phase of the inflammatory response (By similarity). Promotes resolution of inflammation and wound healing. Functions at least in part by activating the formyl peptide receptors and downstream signaling cascades. Promotes chemotaxis of granulocytes and monocytes via activation of the formyl peptide receptors. Contributes to the adaptive immune response by enhancing signaling cascades that are triggered by T-cell activation, regulates differentiation and proliferation of activated T-cells. Promotes the differentiation of T-cells into Th1 cells and negatively regulates differentiation into Th2 cells. Has no effect on unstimulated T cells. Promotes rearrangement of the actin cytoskeleton, cell polarization and cell migration. Negatively regulates hormone exocytosis via activation of the formyl peptide receptors and reorganization of the actin cytoskeleton. Has high affinity for Ca(2+) and can bind up to eight Ca(2+) ions (By similarity). Displays Ca(2+)-dependent binding to phospholipid membranes. Plays a role in the formation of phagocytic cups and phagosomes. Plays a role in phagocytosis by mediating the Ca(2+)-dependent interaction between phagosomes and the actin cytoskeleton (By similarity).

Drugs by highest clinical status
Approved: Difluprednate (agonist)
